PRKAA2 (Homo sapiens): relations recorded in MSigDB transcription factor motif sets

PRKAA2 has its expression controlled by ESR1; HLF; MEF2A; NFIL3; REPIN1; SF1; TBP.